pancreatic D cell
Danio rerio, ZFIN single-gene phenotypes, by affected structure or process

A D cell located in the pancreas. Peripherally placed within the islets like type A cells; contains somatostatin.

Identifier: ZFA:0005743
Synonyms: D-cell of pancreatic islet; delta cell of islet; pancreatic delta cell; somatostatin-secreting pancreatic cell
Parent terms: is a anatomical entity; is a D cell; part of endocrine pancreas
Aspect: zebrafish anatomy

Genes whose perturbation gives this phenotype (6):
- bbs1 (Bardet-Biedl syndrome 1): (decreased amount) TU + MO1-bbs1 ZDB-PUB-151024-3
- hhex (hematopoietically expressed homeobox): (decreased amount) hhex<s721/s721> ZDB-PUB-191108-32; (decreased amount) hhex<s721/s721>; gz19Tg ZDB-PUB-191108-32
- cdx4 (caudal type homeobox 4): (absent) cdx4<tv205c/tv205c> ZDB-PUB-170323-8
- bbs4 (Bardet-Biedl syndrome 4): (decreased amount) TU + MO1-bbs4 ZDB-PUB-151024-3
- ascl1b (achaete-scute family bHLH transcription factor 1b): (decreased amount) ascl1b<ulg002/ulg002> (AB) ZDB-PUB-150904-11
- pax6b (paired box 6b): (decreased amount) pax6b<sa86/sa86> ZDB-PUB-200902-4
